Organism: Homo sapiens
Source: DGIdb

Targets (5):
- HCAR2 (hydroxycarboxylic acid receptor 2): agonist; GuideToPharmacology
- ITGB2 (integrin subunit beta 2): NCI
- KEAP1 (kelch like ECH associated protein 1): inhibitor; ChEMBL
- CSF2 (colony stimulating factor 2): NCI
- ITGAL (integrin subunit alpha L): NCI

Compound: MONOMETHYL FUMARATE
